Set: Tachycardia
Species: Homo sapiens
Database: Harmonizome dataset CTD Gene-Disease Associations
Description: A rapid heartrate that exceeds the range of the normal resting heartrate for age. (Human Phenotype Ontology, HP_0001649)
Link: http://ctdbase.org/detail.go?type=disease&acc=MESH:D013610
Set type: disease
Association: gene-disease associations by manual literature curation
Measurement: association by literature curation

Genes (726):
GNRH1, HTR4, VIP, TRH, INS, LHB, LEP, TNF, BCHE, DRD2, GAL, AHR, SCT, VAV3, GNAS, RYR2, GCG, REN, MAPK1, MAPK3, CASP3, ADRB1, SLC22A2, FOS, CAT,
BCL2, ADRB2, IL6, CYP3A4, KCNH2, BAX, NPPA, IL1B, ABCB1, AGT, PRL, NOS2, BDNF, EDN1, PTGS2, TGFB1, TH, CYP2D6, AKT1, CCL2, CRH, JUN, RELA, CREB1, NFKB1,
NOS3, IL10, NPY, VEGFA, AVP, POMC, SLC22A1, SOD2, NPPB, EGR1, TP53, MMP9, MMP2, CASP7, PENK, CALCA, MPO, TAC1, HMOX1, CYP1A2, CASP9, HTR1A, CXCL8, ICAM1, CYP2C9,
DRD1, ADRB3, IGF1, GSK3B, NR3C1, GFAP, MAPK8, NOS1, MYH7, BCL2L1, SERPINE1, IL4, MYC, NFKBIA, STAT3, IL1A, CASP8, IFNG, PPARG, FASLG, COL1A1, NGF, SOD1, FAS, GSTP1,
SLC22A3, EGFR, FGF2, VCAM1, OPRM1, CYP2C8, MAPK14, GABRA1, FOSB, APP, CYP2C19, CYP2E1, DDIT3, CCND1, PPARA, CTNNB1, JUNB, ARC, OXT, MAOA, HTR2A, SLC6A4, GH1, HTR2C, HOMER1,
ALB, PARP1, ABCB11, PPARGC1A, ASNS, NFE2L2, ADIPOQ, TIMP1, DUSP1, DBH, CDKN1A, GAP43, G6PD, CYP1A1, ATP2A2, FN1, CNR1, NUPR1, MAP2K1, ACHE, IL12A, ALDH1A1, NR1I2, CAMK2A, LPL,
IL12B, ACE, PRKCE, PRKCB, HSPA5, PRKCD, RAC1, ODC1, ADRA2A, CREM, IL2, NR4A1, CYP3A5, FASN, TLR4, CXCL10, CLU, GABRG2, COL3A1, SREBF1, MAPK9, SLC2A3, GAST, CYP2B6, STAR,
CYBB, OPRK1, CFTR, GSTM1, CYCS, ADORA1, HMGCS1, SULT1A1, CDKN1B, NTRK2, ADRA1D, GAD1, ADORA2A, S100A9, PCNA, GJA1, OPRD1, SLC6A2, LDLR, KCNJ3, MSMO1, TFRC, RPS6KB1, PDYN, CHRNA4,
RB1, MAOB, CCL5, CRYAB, MMP1, ABCG2, SLC22A5, PLAT, CHRNB2, BAD, APOE, SLC6A3, CPT1A, MTOR, UGT1A1, ADRA1A, TIMP2, UCP2, TNFRSF1A, CTSD, IL1RN, TGFB2, GPX1, BAK1, AGTR1,
RGS2, GRIN2A, NCF1, SGK1, HTR3A, GNAI2, CDK4, CYBA, TAGLN, KNG1, TNFSF10, HSPA1A, ASAH1, CXCL1, GSR, HCN4, FABP1, CXCL2, STAT1, SPP1, ABCC2, ACTA2, BIRC5, KLF4, GABRA2,
PRKCA, PLCG1, DRD3, CHRNA3, AGTR2, FSHB, ADCY5, EIF4EBP1, BNIP3, MYH6, PLA2G4A, INHBE, HSPA8, CCN2, S100B, PPBP, EPO, CYP11A1, F3, GRIN2B, THBS1, PER1, POR, HGF, GABRB1,
HPCA, CYP1B1, COMT, PTGS1, SLC8A1, EGR2, IRS1, CEBPB, CCL3, KCNJ6, CCND3, GADD45A, PLCB1, SELP, CES2, UCP1, GABRB3, EDNRB, PF4, HSD11B1, TGFBR2, CASP1, HRH1, LSS, CSF2,
GDNF, PPP1R1B, GRIN1, TDO2, CD36, HSPB1, S100A8, ABCC4, APOA1, CHRM1, GABRA4, ABCC3, FNDC4, CEBPA, CTSB, VIM, CHRM5, HSPA4, CASP4, BID, ATF4, SCD, DEPP1, ABCC1, MCL1,
CALB1, GRIA2, ADRA1B, ST13, RGS4, ITGAM, MMP3, ATP1A1, ELK1, HIF1A, GRIA1, SLC2A4, GPX3, SLC22A4, CHRNB4, CASP2, GDPD3, IL2RA, CCK, THY1, SELE, SLC18A2, F2, FOSL2, PKM,
CHRM4, CXCR4, EIF2AK3, PRKACA, APAF1, HSD11B2, XDH, TRPV1, CAMK4, PHGDH, MBP, UCHL1, CX3CL1, GPT, CASP12, NR3C2, XIAP, CTSL, GABRA6, CDK2, SERPINA3, CRP, LOX, WIPI1, FCGR2B,
COL1A2, HSF1, EDNRA, ALDH2, JUND, ME1, GAPDH, IL18, IL5, MAP2, PRKCZ, FOXO1, ALDOA, SNCA, NTF3, PPP2CA, NQO1, MMP13, GLUL, AKT2, CASP6, NOX4, CCND2, SLC22A7, RAF1,
PPP1R12A, ITGB1, E2F1, MT2A, CCNA2, ESR1, LCN2, EPHX2, SIRT1, GHRL, NR1I3, ID2, GCLM, HMGCR, DUSP6, ACACA, C3, MMP14, GOT2, MAP2K2, ATF3, RAMP3, CKM, CHGA, SYN2,
FOSL1, ANXA1, ACO2, DRD4, HSP90AA1, TPI1, KCNA1, LBP, PPP3CB, NR0B2, ARRB2, TGFB3, PLAU, GABBR1, SST, S100A4, KCND3, CKB, PDE4B, NEFH, MYL9, HTR7, CALR, SLC1A2, RELB,
FGF1, BDKRB1, NTS, PECAM1, HSPD1, BDKRB2, CITED2, IL23A, SULT1A3, DUSP8, BIRC3, NAMPT, CAPN2, MAPT, ITGA2, RHOA, CYP19A1, GSK3A, CHRNA7, ADM, THRA, NCAM1, HPN, CAV1, CD14,
APOB, LDHB, INHBA, GRK2, IGF1R, PRLR, CALM1, FLT1, PER2, VASP, CFLAR, CDC42, RAMP2, MT-CO1, IGF2, NRN1, AIFM1, COX5A, VCAN, JAK1, SQLE, SERPINB1, PVALB, ADORA3, PPP1R15A,
FABP5, SYP, GCLC, INSIG1, TJP1, MB, GNAO1, HINT1, PLP1, TAAR1, ACTA1, NT5E, CDK1, SERPINB2, DHCR24, HRH2, GRM1, ATP5F1A, HSP90B1, PDE4A, CHRM3, GAD2, EFNB3, PLCD4, HBEGF,
GATA4, SELL, CHAT, NQO2, HTR1B, IKBKB, CCNB1, NFKB2, LITAF, VWF, HDC, KDR, XBP1, BECN1, ENO1, SDC4, SERPINI1, LTBR, TRIB3, ACTG2, NOX1, GABRB2, ATF2, STMN1, KRAS,
IGFBP1, CYC1, TNFRSF11B, CHRM2, SMAD3, ITPR1, EIF4B, ADCY7, GLRA1, PTK2, MDM2, SRC, UGT1A6, ADAMTS1, GSTT1, CAMKK2, RAPGEF4, ACADM, CD44, OPRL1, CDH1, FABP4, FGF5, SLC2A1, GPNMB,
GSTA1, BCL2L11, E2F3, CYP2A6, TNNI3, TXN, HMGB1, BGLAP, ERP29, PARK7, SCN5A, ERBB4, CACNA2D1, SIGMAR1, HMGCS2, SLC22A8, NR4A2, S100A11, PKLR, SLC30A1, EEF1A1, SLC5A3, SCG2, OTC, GRIK2,
SLC17A6, CCNE1, TOP2A, H2AX, GDF15, CP, ERN1, NCF2, USF1, CDK5, HIGD1A, FOXO3, BAG3, BPTF, IL13, EGF, KCNQ1, CHRNA5, PRDX2, EGR3, OLR1, TEX261, DNAJA1, SPARC, PDGFA,
SOCS3, FADD, SRD5A1, NFATC4, PHB1, SLC9A1, DDC, MT1A, LIN7C, RPS6, PIGA, RAMP1, CXCL5, CD40LG, PPP3CA, TRIM63, PDGFRB, NREP, CES1, PDGFB, ABCA1, MAPK7, ADCY6, COL18A1, TNFSF11,
CTSK, SMAD2, GABRD, TUBA4A, ATP1A2, BHLHE40, CD74, GSTM3, SP1, MAP1B, G0S2, CHAC1, CST3, UBC, TKT, AP1S1, ACTB, GSTA3, CCR5, EIF2A, EFNA1, CCKBR, ADCY8, MYL2, TF,
SCARB1, AOC1, IFRD1, IRAK1, NME1, TACR1, KCND2, KCNA5, TGFA, CHUK, HPGD, NGFR, CDKN2A, DIO2, PRKG1, BAG1, RXRG, SQSTM1, AP2B1, EIF4E, VEGFC, PGK1, ARRB1, IDI1, GRIN2C,
AVPR1A, GNAI1, TNFRSF10B, DNMT1, RRM2, VGF, NFATC3, SRXN1, SLC16A1, ALAS1, PDIA3, UCP3, LIPE, CGA, ACOX1, CARTPT, GATA3, IL12RB2, CTH, MYLK, RELN, ALAD, ABCB4, FCGR2A, GZMA,
TPH2
